Set: 6-ethylchenodeoxycholic acid
Species: Homo sapiens
Database: Harmonizome dataset CTD Gene-Chemical Interactions
Description: A cholanoid that has formula C26H44O4. (Chemical Entities of Biological Interest Ontology, CHEBI_43602)
Link: http://ctdbase.org/detail.go?type=chem&acc=C464660
Set type: chemical
Association: gene-chemical associations by manual literature curation
Measurement: association by literature curation

Genes (11):
- CASP3 (caspase 3)
- COL1A1 (collagen type I alpha 1 chain)
- JUND (JunD proto-oncogene, AP-1 transcription factor subunit)
- MMP2 (matrix metallopeptidase 2)
- NR0B2 (nuclear receptor subfamily 0 group B member 2)
- NR1H4 (nuclear receptor subfamily 1 group H member 4)
- PPARG (peroxisome proliferator activated receptor gamma)
- PRMT1 (protein arginine methyltransferase 1)
- PRMT2 (protein arginine methyltransferase 2)
- TGFB1 (transforming growth factor beta 1)
- TIMP1 (TIMP metallopeptidase inhibitor 1)
